Gene set: cation transport (GO:0006812)
Species: Caenorhabditis elegans
Database: WormEnrichr library GO Biological Process 2018
Set type: genes annotated to a Gene Ontology biological process

Genes (14):
- tax-2 (Cyclic nucleotide-binding domain-containing protein)
- cln-3.1 (Battenin)
- slc-9B.2 (Cation/H+ exchanger transmembrane domain-containing protein)
- laat-1 (Lysosomal amino acid transporter 1)
- gon-2 (LSDAT_euk domain-containing protein;Transient receptor potential channel)
- cln-3.2 (Battenin)
- cln-3.3 (Battenin)
- slc-9B.1 (Cation/H+ exchanger transmembrane domain-containing protein)
- F41E7.2 (Cation/H+ exchanger transmembrane domain-containing protein)
- tax-4 (Cyclic nucleotide-gated channel)
- cuc-1 (Copper transport protein ATOX1)
- pezo-1 (Piezo-type mechanosensitive ion channel component 1)
- oct-1 (Organic cation transporter 1)
- unc-8 (Degenerin unc-8)
